Organism: Escherichia coli K-12
Source: Gene Ontology annotations
Aspect: biological process
Evidence codes: IDA direct assay; IEA electronic annotation

Genes annotated directly (1):
- mgrB (PhoQ kinase inhibitor): involved in, IDA PMID:22267510; IEA

GO term: negative regulation of phosphorelay signal transduction system
Any process that stops, prevents, or reduces the frequency, rate or extent of signal transduction via a phosphorelay signal transduction system.
Identifier: GO:0070298
Synonyms: down regulation of two-component signal transduction; down-regulation of two-component signal transduction; downregulation of two-component signal transduction; negative regulation of histidyl-aspartyl phosphorelay
Parent terms: is a regulation of phosphorelay signal transduction system; is a negative regulation of intracellular signal transduction
Regulates: negatively regulates phosphorelay signal transduction system
